Organism: Mus musculus (genes given as human orthologs)
Source: Harmonizome dataset MPO Gene-Phenotype Associations
Set type: phenotype
Association: gene-phenotype associations from phenotyping studies of knockout mice
Measurement: association by various assays depending on phenotype

Genes (178):
ADAMTS2 ALKBH1 ALX1 AMER1 ARID5B ATF4 BMP4 BMP5 BMP6 BMP7 BMPER BMPR1B BMPR2 BPNT2 BRCA2 CACNA1S CBFB CBX2 CCN2 CDKN1C CHST11 CHUK COL27A1 CPAP CPLANE1
CREBBP CSRNP1 DCHS1 DEAF1 DERL2 DLL3 DMRT2 DPPA4 DVL2 DVL3 EFEMP1 EFNB1 EN1 EYA1 FAT4 FGF10 FGF9 FGFR1 FGFR2 FGFR3 FGFRL1 FIG4 FLNA FLNB FOXC1
FRAS1 FST FSTL1 FUZ GDF11 GLCE GLI2 GLI3 GNAI3 GPC3 GRHL2 GSC GSK3B HAPLN1 HECTD2 HOXA10 HOXA3 HOXA4 HOXA5 HOXB2 HOXB4 HOXB5 HOXB7 HOXB8 HOXB9
HOXC4 HOXC8 HOXC9 HOXD3 HOXD8 HS2ST1 HSPG2 IFT25 IFT27 IGF2 IGF2R IHH INPP5E IRF6 JARID2 KAT2A KIF7 KMT2A LASP1 LFNG LMNA LMO4 LMX1B MAP3K4 MDFI
MEF2C MEGF8 MKS1 MLLT3 MTF2 MYF5 MYF6 MYOG NABP2 NPR2 NSD2 NXN PAX1 PBX1 PCGF2 PCSK5 PDGFRA PDS5A PDS5B PGAP1 PHC1 PHC2 PHEX PHF14 PHOSPHO1
PKDCC POSTN PSEN1 PSIP1 PTCH1 PTHLH RETREG3 RNF2 RPL38 RPS7 RUNX2 SCHIP1 SCMH1 SEMA3A SGPL1 SH3PXD2B SIK3 SIX1 SMAD3 SMARCAD1 SMPD3 SOX11 SOX5 SOX6 SOX9
SP3 SP7 SSBP3 SULF1 SULF2 TAB1 TAPT1 TASP1 TBX15 TCF15 TFAP2A TGFB2 TGFBR3 TIPARP TMEM107 TRAF4 TRAM2 TRPS1 TSHZ1 TWIST1 UNCX VANGL2 WDR19 WNT7A ZBTB16
ZEB1 ZFAND5 ZNF521

Gene list: abnormal pectoral girdle bone morphology
any structural anomaly of the bones of the shoulder by which the limbs attach to the axial skeleton (Mammalian Phenotype Ontology, MP_0004508)
Link: http://www.informatics.jax.org/searches/Phat.cgi?id=MP:0004508
